Organism: Homo sapiens
Source: Human Phenotype Ontology gene annotations (part 5 of 6)

Genes with this phenotype in their diseases, continued:
- PMS2: Lynch syndrome 4 (OMIM:614337)
- PMVK: porokeratosis 1, Mibelli type (OMIM:175800)
- PNKD (PNKD metallo-beta-lactamase domain containing): paroxysmal nonkinesigenic dyskinesia 1 (OMIM:118800)
- PNPT1: spinocerebellar ataxia type 25 (OMIM:608703)
- POFUT1: Dowling-Degos disease 2 (OMIM:615327)
- POGLUT1: Dowling-Degos disease 4 (OMIM:615696)
- POGZ: intellectual disability-microcephaly-strabismus-behavioral abnormalities syndrome (OMIM:616364)
- POLD1: POLD1-related polyposis and colorectal cancer syndrome (OMIM:612591); immunodeficiency 120 (OMIM:620836); mandibular hypoplasia-deafness-progeroid syndrome (OMIM:615381)
- POLE: colorectal cancer, susceptibility to, 12 (OMIM:615083)
- POLG: progressive external ophthalmoplegia with mitochondrial DNA deletions, autosomal dominant 1 (OMIM:157640)
- POLG2 (DNA polymerase gamma 2, accessory subunit): progressive external ophthalmoplegia with mitochondrial DNA deletions, autosomal dominant 4 (OMIM:610131)
- POLR1A: acrofacial dysostosis Cincinnati type (OMIM:616462)
- POLR1B: Treacher Collins syndrome 4 (OMIM:618939)
- POLR1D (RNA polymerase I and III subunit D): Treacher Collins syndrome 2 (OMIM:613717)
- POLR2A: neurodevelopmental disorder with hypotonia and variable intellectual and behavioral abnormalities (OMIM:618603)
- POLR3B: Charcot-Marie-Tooth disease, demyelinating, IIA 1I (OMIM:619742)
- POLR3F: immunodeficiency 101 (varicella zoster virus-specific) (OMIM:619872)
- POLRMT: combined oxidative phosphorylation deficiency 55 (OMIM:619743)
- POMC: inherited obesity (OMIM:601665)
- POMP: proteasome-associated autoinflammatory syndrome 2 (OMIM:618048)
- POR: Antley-Bixler syndrome without genital anomalies or disordered steroidogenesis (OMIM:207410)
- POT1 (protection of telomeres 1): tumor predisposition syndrome 3 (OMIM:615848); pulmonary fibrosis and/or bone marrow failure syndrome, telomere-related, 8 (OMIM:620367)
- POU1F1: pituitary hormone deficiency, combined, 1 (OMIM:613038)
- POU3F3: snijders blok-fisher syndrome (OMIM:618604)
- POU4F1: ataxia, intention tremor, and hypotonia syndrome, childhood-onset (OMIM:619352)
- POU4F3: autosomal dominant nonsyndromic hearing loss 15 (OMIM:602459)
- POU6F2 (POU class 6 homeobox 2): Wilms tumor 5 (OMIM:601583)
- PPARG: type 2 diabetes mellitus (OMIM:125853); PPARG-related familial partial lipodystrophy (OMIM:604367); inherited obesity (OMIM:601665)
- PPFIA3: PPFIA3-related neurodevelopmental disorder (OMIM:621122)
- PPM1D: hereditary breast carcinoma (OMIM:114480); intellectual developmental disorder with gastrointestinal difficulties and high pain threshold (OMIM:617450)
- PPOX: variegate porphyria (OMIM:176200)
- PPP1CB: Noonan syndrome-like disorder with loose anagen hair 2 (OMIM:617506)
- PPP1R12A: genitourinary and/or brain malformation syndrome (OMIM:618820)
- PPP1R17: hypercholesterolemia, familial, 1 (OMIM:143890)
- PPP1R3A: type 2 diabetes mellitus (OMIM:125853)
- PPP2CA: Houge-Janssens syndrome 3 (OMIM:618354)
- PPP2R1A: Houge-Janssens syndrome 2 (OMIM:616362)
- PPP2R1B: lung cancer (OMIM:211980)
- PPP2R2B: spinocerebellar ataxia type 12 (OMIM:604326)
- PPP2R3C: spermatogenic failure 36 (OMIM:618420)
- PPP2R5C: Houge-Janssens syndrome 4 (OMIM:621185)
- PPP2R5D: Houge-Janssens syndrome 1 (OMIM:616355)
- PPP3CA: arthrogryposis, cleft palate, craniosynostosis, and impaired intellectual development (OMIM:618265); developmental and epileptic encephalopathy 91 (OMIM:617711)
- PRCC: hereditary papillary renal cell carcinoma (OMIM:605074)
- PRDM10: Birt-Hogg-Dube syndrome 2 (OMIM:620459)
- PRDM16: left ventricular noncompaction 8 (OMIM:615373)
- PRDM6: patent ductus arteriosus 3 (OMIM:617039)
- PRDX3: corneal dystrophy, punctiform and polychromatic pre-descemet (OMIM:619871)
- PRIMPOL: myopia 22, autosomal dominant (OMIM:615420)
- PRKACA: pigmented nodular adrenocortical disease, primary, 4 (OMIM:615830); cardioacrofacial dysplasia 1 (OMIM:619142)
- PRKACB: cardioacrofacial dysplasia 2 (OMIM:619143)
- PRKAG2: lethal congenital glycogen storage disease of heart (OMIM:261740); hypertrophic cardiomyopathy 6 (OMIM:600858); Wolff-Parkinson-White syndrome (OMIM:194200)
- PRKAR1A: familial atrial myxoma (OMIM:255960); Acrodysostosis 1 with or without hormone resistance (OMIM:101800); Carney complex, type 1 (OMIM:160980, 20/20); 1 more
- PRKAR1B: Marbach-Schaaf neurodevelopmental syndrome (OMIM:619680)
- PRKCG: spinocerebellar ataxia type 14 (OMIM:605361)
- PRKCSH: polycystic liver disease 1 (OMIM:174050)
- PRKD1: congenital heart defects and ectodermal dysplasia (OMIM:617364)
- PRKG1: aortic aneurysm, familial thoracic 8 (OMIM:615436)
- PRKN: ovarian cancer (OMIM:167000); lung cancer (OMIM:211980)
- PRLR: familial hyperprolactinemia (OMIM:615555); Multiple Fibroadenomas of the Breast (OMIM:615554)
- PRNP: Huntington disease-like 1 (OMIM:603218); fatal familial insomnia (OMIM:600072); inherited Creutzfeldt-Jakob disease (OMIM:123400); 2 more
- PROC (protein C, inactivator of coagulation factors Va and VIIIa): thrombophilia due to protein C deficiency, autosomal dominant (OMIM:176860)
- PRODH (proline dehydrogenase 1): schizophrenia 4 (OMIM:600850)
- PROK2: hypogonadotropic hypogonadism 4 with or without anosmia (OMIM:610628)
- PROKR2: hypogonadotropic hypogonadism 3 with or without anosmia (OMIM:244200)
- PROM1: retinal macular dystrophy type 2 (OMIM:608051); Stargardt disease 4 (OMIM:603786); cone-rod dystrophy 12 (OMIM:612657)
- PROS1: thrombophilia due to protein S deficiency, autosomal dominant (OMIM:612336)
- PRPF3 (pre-mRNA processing factor 3): retinitis pigmentosa 18 (OMIM:601414)
- PRPF31: retinitis pigmentosa 11 (OMIM:600138)
- PRPF4: retinitis pigmentosa 70 (OMIM:615922)
- PRPF6: retinitis pigmentosa 60 (OMIM:613983)
- PRPF8: retinitis pigmentosa 13 (OMIM:600059)
- PRPH: amyotrophic lateral sclerosis type 1 (OMIM:105400)
- PRPH2: retinitis pigmentosa 7 (OMIM:608133); fundus albipunctatus (OMIM:136880); choroidal dystrophy, central areolar 2 (OMIM:613105); 2 more
- PRR12: neuroocular syndrome 1 (OMIM:619539)
- PRRT2: episodic kinesigenic dyskinesia 1 (OMIM:128200); seizures, benign familial infantile, 2 (OMIM:605751); infantile convulsions and choreoathetosis (OMIM:602066)
- PRRX1: agnathia-otocephaly complex (OMIM:202650)
- PRSS1: hereditary chronic pancreatitis (OMIM:167800)
- PRSS2: hereditary chronic pancreatitis (OMIM:167800)
- PRX: Charcot-Marie-Tooth disease type 3 (OMIM:145900)
- PSAP: Parkinson disease 24, autosomal dominant, susceptibility to (OMIM:619491)
- PSEN1: Pick disease (OMIM:172700); acne inversa, familial, 3 (OMIM:613737); Alzheimer disease 3 (OMIM:607822); 2 more
- PSEN2: Alzheimer disease 4 (OMIM:606889); dilated cardiomyopathy 1V (OMIM:613697)
- PSENEN: acne inversa, familial, 2 (OMIM:613736)
- PSMB9: proteasome-associated autoinflammatory syndrome 6 (OMIM:620796)
- PSMC3: Ebstein-Bezieau neurodevelopmental syndrome (OMIM:621539)
- PSMD12: Stankiewicz-Isidor syndrome (OMIM:617516)
- PSTPIP1: pyogenic arthritis-pyoderma gangrenosum-acne syndrome (OMIM:604416); hyperzincemia with functional zinc depletion (OMIM:601979)
- PTBP1: STAD syndrome (OMIM:621495)
- PTCH1: holoprosencephaly 7 (OMIM:610828); basal cell nevus syndrome 1 (OMIM:109400)
- PTCH2: medulloblastoma (OMIM:155255)
- PTDSS1: Lenz-Majewski hyperostotic dwarfism (OMIM:151050)
- PTEN: familial prostate carcinoma (OMIM:176807); familial meningioma (OMIM:607174); glioma susceptibility 2 (OMIM:613028); 2 more
- PTH: hypoparathyroidism, familial isolated 1 (OMIM:146200)
- PTH1R: metaphyseal chondrodysplasia, Jansen type (OMIM:156400); primary failure of tooth eruption (OMIM:125350)
- PTHLH: brachydactyly type E2 (OMIM:613382)
- PTPN1: type 2 diabetes mellitus (OMIM:125853)
- PTPN11: metachondromatosis (OMIM:156250); LEOPARD syndrome 1 (OMIM:151100); juvenile myelomonocytic leukemia (OMIM:607785); 1 more
- PTPN12: colorectal cancer (OMIM:114500)
- PTPRJ: colorectal cancer (OMIM:114500)
- PTPRQ: hearing loss, autosomal dominant 73 (OMIM:617663)
- PUF60: 8q24.3 microdeletion syndrome (OMIM:615583)
- PUM1: neurodevelopmental disorder with motor abnormalities, seizures, and facial dysmorphism (OMIM:620719)
- PURA: PURA-related severe neonatal hypotonia-seizures-encephalopathy syndrome due to a point mutation (OMIM:616158)
- PWAR1: Prader-Willi syndrome (OMIM:176270)
- PWRN1 (Prader-Willi region non-protein coding RNA 1): Prader-Willi syndrome (OMIM:176270)
- QRICH1: Ververi-Brady syndrome 1 (OMIM:617982)
- RAB11B: neurodevelopmental disorder with ataxic gait, absent speech, and decreased cortical white matter (OMIM:617807)
- RAB32: Parkinson disease 26, autosomal dominant, susceptibility to (OMIM:620923)
- RAB3A: Spinocerebellar ataxia 52 (OMIM:621535)
- RAB7A: Charcot-Marie-Tooth disease type 2B (OMIM:600882)
- RABL3: pancreatic cancer, susceptibility to, 5 (OMIM:618680)
- RAC1: intellectual developmental disorder, autosomal dominant 48 (OMIM:617751)
- RAC2: immunodeficiency 73b with defective neutrophil chemotaxis and lymphopenia (OMIM:618986); neutrophil immunodeficiency syndrome (OMIM:608203)
- RAC3: neurodevelopmental disorder with structural brain anomalies and dysmorphic facies (OMIM:618577)
- RAD21: Cornelia de Lange syndrome 4 (OMIM:614701)
- RAD51: hereditary breast carcinoma (OMIM:114480); mirror movements 2 (OMIM:614508); mirror movements 1 (OMIM:157600); 1 more
- RAD54B: colorectal cancer (OMIM:114500)
- RAD54L: hereditary breast carcinoma (OMIM:114480)
- RAF1: LEOPARD syndrome 2 (OMIM:611554); Noonan syndrome 5 (OMIM:611553); dilated cardiomyopathy 1NN (OMIM:615916)
- RAI1: Smith-Magenis syndrome (OMIM:182290)
- RALA (RAS like proto-oncogene A): Hiatt-Neu-Cooper neurodevelopmental syndrome (OMIM:619311)
- RANBP2: familial acute necrotizing encephalopathy (OMIM:608033)
- RAP1B: thrombocytopenia 11 with multiple congenital anomalies and dysmorphic facies (OMIM:620654)
- RAPGEF2: epilepsy, familial adult myoclonic, 7 (OMIM:618075)
- RARB: microphthalmia, syndromic 12 (OMIM:615524)
- RASA1: capillary malformation-arteriovenous malformation 1 (OMIM:608354)
- RAX2: cone-rod dystrophy 11 (OMIM:610381)
- RB1: urinary bladder cancer (OMIM:109800); hereditary retinoblastoma (OMIM:180200); small cell carcinoma (OMIM:182280)
- RB1CC1: hereditary breast carcinoma (OMIM:114480)
- RBM12: schizophrenia 19 (OMIM:617629)
- RBM20: dilated cardiomyopathy 1DD (OMIM:613172)
- RBP3: retinitis pigmentosa (OMIM:268000)
- RBP4: microphthalmia, isolated, with coloboma 10 (OMIM:616428)
- RBPJ: Adams-Oliver syndrome 3 (OMIM:614814)
- RDH12: Leber congenital amaurosis 13 (OMIM:612712)
- RDH5: fundus albipunctatus (OMIM:136880)
- REEP1: neuronopathy, distal hereditary motor, type 5B (OMIM:614751); hereditary spastic paraplegia 31 (OMIM:610250)
- REEP2: hereditary spastic paraplegia 72 (OMIM:615625)
- RELA (RELA proto-oncogene, NF-kB subunit): autoinflammatory disease, familial, Behcet-like-3 (OMIM:618287)
- RELN: familial temporal lobe epilepsy 7 (OMIM:616436); epilepsy, familial temporal lobe, 1 (OMIM:600512)
- REN: familial juvenile hyperuricemic nephropathy type 2 (OMIM:613092)
- RERE: neurodevelopmental disorder with or without anomalies of the brain, eye, or heart (OMIM:616975)
- REST: fibromatosis, gingival, 5 (OMIM:617626); autosomal dominant nonsyndromic hearing loss 27 (OMIM:612431); Wilms tumor 6 (OMIM:616806)
- RET: multiple endocrine neoplasia type 2B (OMIM:162300); Hirschsprung disease, susceptibility to, 1 (OMIM:142623); multiple endocrine neoplasia type 2A (OMIM:171400); 2 more
- RETN: type 2 diabetes mellitus (OMIM:125853)
- RFX7: intellectual developmental disorder, autosomal dominant 71, with behavioral abnormalities (OMIM:620330)
- RGR: retinitis pigmentosa 44 (OMIM:613769)
- RHAG: overhydrated hereditary stomatocytosis (OMIM:185000); Rh deficiency syndrome (OMIM:268150)
- RHBDF2: palmoplantar keratoderma-esophageal carcinoma syndrome (OMIM:148500)
- RHO: congenital stationary night blindness autosomal dominant 1 (OMIM:610445); fundus albipunctatus (OMIM:136880); retinitis pigmentosa 4 (OMIM:613731)
- RHOBTB2: developmental and epileptic encephalopathy, 64 (OMIM:618004)
- RIGI: Singleton-Merten syndrome 2 (OMIM:616298)
- RILPL1: oculopharyngodistal myopathy 4 (OMIM:619790)
- RIPK1: autoinflammation with episodic fever and lymphadenopathy (OMIM:618852)
- RIPOR2: autosomal dominant nonsyndromic hearing loss 21 (OMIM:607017)
- RIT1: Noonan syndrome 8 (OMIM:615355)
- RLBP1: fundus albipunctatus (OMIM:136880)
- RNASEL: prostate cancer, hereditary, 1 (OMIM:601518)
- RNF125 (ring finger protein 125): Tenorio syndrome (OMIM:616260)
- RNF13: developmental and epileptic encephalopathy, 73 (OMIM:618379)
- RNF170 (ring finger protein 170): autosomal dominant sensory ataxia 1 (OMIM:608984)
- RNF2: Luo-Schoch-Yamamoto syndrome (OMIM:619460)
- RNF213: Moyamoya disease 2 (OMIM:607151)
- RNF43: sessile serrated polyposis cancer syndrome (OMIM:617108)
- RNU2-2: developmental and epileptic encephalopathy 119 (OMIM:621304)
- RNU4-2: neurodevelopmental disorder with hypotonia, brain anomalies, distinctive facies, and absent language (OMIM:620851)
- RNU5B-1: neurodevelopmental disorder with seizures and joint laxity (OMIM:621302)
- ROBO1 (roundabout guidance receptor 1): pituitary hormone deficiency, combined or isolated, 8 (OMIM:620303)
- ROBO2: vesicoureteral reflux 2 (OMIM:610878)
- ROBO4: aortic valve disease 3 (OMIM:618496)
- ROM1: retinitis pigmentosa 7 (OMIM:608133); retinitis pigmentosa (OMIM:268000)
- ROR2: brachydactyly type B1 (OMIM:113000)
- RORA: intellectual developmental disorder with or without epilepsy or cerebellar ataxia (OMIM:618060)
- RORB: epilepsy, idiopathic generalized, susceptibility to, 15 (OMIM:618357)
- RP1: retinitis pigmentosa 1 (OMIM:180100)
- RP1L1: occult macular dystrophy (OMIM:613587)
- RP9 (RP9 pre-mRNA splicing factor): retinitis pigmentosa 9 (OMIM:180104)
- RPA1: pulmonary fibrosis and/or bone marrow failure, telomere-related, 6 (OMIM:619767)
- RPE65: retinitis pigmentosa 87 with choroidal involvement (OMIM:618697)
- RPL11: Diamond-Blackfan anemia 7 (OMIM:612562)
- RPL13: spondyloepimetaphyseal dysplasia, Isidor-Toutain type (OMIM:618728)
- RPL15: Diamond-Blackfan anemia 12 (OMIM:615550)
- RPL17: Diamond-Blackfan anemia 22 (OMIM:621262)
- RPL18: Diamond-Blackfan anemia 18 (OMIM:618310)
- RPL21: hypotrichosis 12 (OMIM:615885)
- RPL26: Diamond-Blackfan anemia 11 (OMIM:614900)
- RPL27: Diamond-Blackfan anemia 16 (OMIM:617408)
- RPL35A: Diamond-Blackfan anemia 5 (OMIM:612528)
- RPL5: Diamond-Blackfan anemia 6 (OMIM:612561)
- RPS10: Diamond-Blackfan anemia 9 (OMIM:613308)
- RPS15A: Diamond-Blackfan anemia 20 (OMIM:618313)
- RPS17: Diamond-Blackfan anemia 4 (OMIM:612527)
- RPS19: Diamond-Blackfan anemia 1 (OMIM:105650)
- RPS23: brachycephaly, trichomegaly, and developmental delay (OMIM:617412)
- RPS24: Diamond-Blackfan anemia 3 (OMIM:610629)
- RPS26 (ribosomal protein S26): Diamond-Blackfan anemia 10 (OMIM:613309)
- RPS27: Diamond-Blackfan anemia 17 (OMIM:617409)
- RPS28: Diamond-Blackfan anemia 15 with mandibulofacial dysostosis (OMIM:606164)
- RPS29: Diamond-Blackfan anemia 13 (OMIM:615909)
- RPS7: Diamond-Blackfan anemia 8 (OMIM:612563, 1/1)
- RPSA: familial isolated congenital asplenia (OMIM:271400)
- RRAGC: Long-Olsen-Distelmaier syndrome (OMIM:620609)
- RRAGD: hypomagnesemia 7, renal, with or without dilated cardiomyopathy (OMIM:620152)
- RRAS2: noonan syndrome 12 (OMIM:618624)
- RRM1: progressive external ophthalmoplegia with mitochondrial dna deletions, autosomal recessive 6 (OMIM:620647)
- RRM2B: progressive external ophthalmoplegia with mitochondrial DNA deletions, autosomal dominant 5 (OMIM:613077)
- RTEL1: dyskeratosis congenita, autosomal recessive 5 (OMIM:615190); pulmonary fibrosis and/or bone marrow failure, Telomere-related, 3 (OMIM:616373)
- RTN2: hereditary spastic paraplegia 12 (OMIM:604805)
- RTN4R: schizophrenia (OMIM:181500)
- RUNX1: hereditary thrombocytopenia and hematological cancer predisposition syndrome associated with RUNX1 (OMIM:601399); acute myeloid leukemia (OMIM:601626)
- RUNX2: metaphyseal dysplasia-maxillary hypoplasia-brachydacty syndrome (OMIM:156510); cleidocranial dysplasia 1 (OMIM:119600)
- RYR1: King Denborough syndrome (OMIM:619542); malignant hyperthermia, susceptibility to, 1 (OMIM:145600); central core myopathy (OMIM:117000)
- RYR2: Cardiac Arrhythmias (OMIM:115000); catecholaminergic polymorphic ventricular tachycardia 1 (OMIM:604772)
- SACK1H: amelogenesis imperfecta, type 3A (OMIM:130900)
- SAG: retinitis pigmentosa 96 (OMIM:620228)
- SALL1: Townes-Brocks syndrome 1 (OMIM:107480)
- SALL4: Duane-radial ray syndrome (OMIM:607323); IVIC syndrome (OMIM:147750)
- SAMD12 (sterile alpha motif domain containing 12): epilepsy, familial adult myoclonic, 1 (OMIM:601068)
- SAMD9: MIRAGE syndrome (OMIM:617053); monosomy 7 myelodysplasia and leukemia syndrome 2 (OMIM:619041)
- SAMD9L: ataxia-pancytopenia syndrome (OMIM:159550); spinocerebellar ataxia 49 (OMIM:619806)
- SAMHD1: chilblain lupus 2 (OMIM:614415)
- SASH1: dyschromatosis universalis hereditaria 1 (OMIM:127500)
- SATB1: developmental delay with dysmorphic facies and dental anomalies (OMIM:619228); KOHLSCHUTTER-TONZ SYNDROME-LIKE (OMIM:619229)
- SATB2 (SATB homeobox 2): chromosome 2q32-q33 deletion syndrome (OMIM:612313)
- SCAF4: Fliedner-Zweier syndrome (OMIM:620511)
- SCD5 (stearoyl-CoA desaturase 5): hearing loss, autosomal dominant 79 (OMIM:619086)
- SCGB3A2 (secretoglobin family 3A member 2): inherited susceptibility to asthma (OMIM:600807)
- SCN10A (sodium voltage-gated channel alpha subunit 10): episodic pain syndrome, familial, 2 (OMIM:615551)
- SCN11A (sodium voltage-gated channel alpha subunit 11): hereditary sensory and autonomic neuropathy type 7 (OMIM:615548); familial episodic pain syndrome with predominantly lower limb involvement (OMIM:615552)
- SCN1A: generalized epilepsy with febrile seizures plus, type 2 (OMIM:604403); developmental and epileptic encephalopathy 6B (OMIM:619317); developmental and epileptic encephalopathy, 6A (OMIM:607208); 1 more
- SCN1B: Brugada syndrome 5 (OMIM:612838); generalized epilepsy with febrile seizures plus, type 1 (OMIM:604233); atrial fibrillation, familial, 13 (OMIM:615377)
- SCN2A: episodic ataxia, type 9 (OMIM:618924); developmental and epileptic encephalopathy, 11 (OMIM:613721); seizures, benign familial infantile, 3 (OMIM:607745)
- SCN2B: atrial fibrillation, familial, 14 (OMIM:615378)
- SCN3A: epilepsy, familial focal, with variable foci 4 (OMIM:617935); developmental and epileptic encephalopathy, 62 (OMIM:617938)
- SCN3B: Brugada syndrome 7 (OMIM:613120)
- SCN4A: hyperkalemic periodic paralysis (OMIM:170500); hypokalemic periodic paralysis, type 1 (OMIM:170400); hypokalemic periodic paralysis, type 2 (OMIM:613345); 2 more
- SCN4B: long QT syndrome 10 (OMIM:611819)
- SCN5A: progressive familial heart block, type 1A (OMIM:113900); long QT syndrome 3 (OMIM:603830); dilated cardiomyopathy 1E (OMIM:601154); 2 more
- SCN8A: myoclonus, familial, 2 (OMIM:618364); seizures, benign familial infantile, 5 (OMIM:617080); developmental and epileptic encephalopathy, 13 (OMIM:614558); 1 more
- SCN9A: primary erythermalgia (OMIM:133020); paroxysmal extreme pain disorder (OMIM:167400)
- SCNN1A: Liddle syndrome 3 (OMIM:618126); bronchiectasis with or without elevated sweat chloride 2 (OMIM:613021)
- SCNN1B: bronchiectasis with or without elevated sweat chloride 1 (OMIM:211400); Liddle syndrome 1 (OMIM:177200)
- SCNN1G: Liddle syndrome 2 (OMIM:618114); bronchiectasis 3 (OMIM:613071)
- SCO2: myopia 6 (OMIM:608908)
- SDC3: inherited obesity (OMIM:601665)
- SDHA: neurodegeneration with ataxia and late-onset optic atrophy (OMIM:619259); pheochromocytoma/paraganglioma syndrome 5 (OMIM:614165)
- SDHAF2: pheochromocytoma/paraganglioma syndrome 2 (OMIM:601650)
- SDHB: pheochromocytoma/paraganglioma syndrome 4 (OMIM:115310); gastrointestinal stromal tumor (OMIM:606764)
- SDHC: gastrointestinal stromal tumor (OMIM:606764); pheochromocytoma/paraganglioma syndrome 3 (OMIM:605373)
- SDHD: pheochromocytoma/paraganglioma syndrome 1 (OMIM:168000)
- SEC23B: Cowden syndrome 7 (OMIM:616858)
- SEC61A1: severe congenital neutropenia 11 (OMIM:620674); immunodeficiency, common variable, 15 (OMIM:620670); hyperuricemic nephropathy, familial juvenile type 4 (OMIM:617056)
- SEC63: polycystic liver disease 2 (OMIM:617004)
- SEL1L: neurodevelopmental disorder with hypotonia, poor growth, dysmorphic facies, and agammaglobulinemia (OMIM:621068)
- SEMA3A: hypogonadotropic hypogonadism 16 with or without anosmia (OMIM:614897)
- SEMA6B: epilepsy, progressive myoclonic, 11 (OMIM:618876)
- SEPHS1: Ververi-Brady syndrome 2 (OMIM:621325)
- SEPTIN12: spermatogenic failure 10 (OMIM:614822)
- SEPTIN9: amyotrophic neuralgia (OMIM:162100)
- SERPINA6: corticosteroid-binding globulin deficiency (OMIM:611489)
- SERPINC1 (serpin family C member 1): hereditary antithrombin deficiency (OMIM:613118)
- SERPIND1: heparin cofactor 2 deficiency (OMIM:612356)
- SERPINE1: congenital plasminogen activator inhibitor type 1 deficiency (OMIM:613329)
- SERPING1: hereditary angioedema with C1Inh deficiency (OMIM:106100); Complement Component 4, Partial Deficiency Of (OMIM:120790)
- SERPINI1: familial encephalopathy with neuroserpin inclusion bodies (OMIM:604218)
- SET: intellectual developmental disorder, autosomal dominant 58 (OMIM:618106)
- SETBP1: Schinzel-Giedion midface retraction syndrome (OMIM:269150); intellectual developmental disorder, autosomal dominant 29 (OMIM:616078)
- SETD1A: epilepsy, early-onset, with or without developmental delay (OMIM:618832); neurodevelopmental disorder with speech impairment and dysmorphic facies (OMIM:619056)
- SETD1B: intellectual developmental disorder with seizures and language delay (OMIM:619000)
- SETD2: autosomal dominant intellectual developmental disorder 70 (OMIM:620157); Rabin-Pappas syndrome (OMIM:620155); Luscan-Lumish syndrome (OMIM:616831)
- SETD5: intellectual disability-facial dysmorphism syndrome due to SETD5 haploinsufficiency (OMIM:615761)
- SETX: amyotrophic lateral sclerosis type 4 (OMIM:602433)
- SF3B2: craniofacial microsomia 1 (OMIM:164210)
- SF3B4: Nager acrofacial dysostosis (OMIM:154400)
- SFTPA1: interstitial lung disease 1 (OMIM:619611)
- SFTPA2: interstitial lung disease 2 (OMIM:178500)
- SFTPC: interstitial lung disease 2 (OMIM:178500); surfactant metabolism dysfunction, pulmonary, 2 (OMIM:610913)
- SGCD: dilated cardiomyopathy 1L (OMIM:606685)
- SGCE: myoclonic dystonia 11 (OMIM:159900)
- SGMS2 (sphingomyelin synthase 2): calvarial doughnut lesions-bone fragility syndrome (OMIM:126550)
- SH2B3: primary familial polycythemia due to EPO receptor mutation (OMIM:133100); thrombocythemia 1 (OMIM:187950)
- SH3BP2: cherubism (OMIM:118400)
- SH3GL1: acute myeloid leukemia (OMIM:601626)
- SH3TC2: susceptibility to mononeuropathy of the median nerve, mild (OMIM:613353)
- SHANK3: Phelan-McDermid syndrome (OMIM:606232); schizophrenia 15 (OMIM:613950)
- SHH: microphthalmia, isolated, with coloboma 5 (OMIM:611638); solitary median maxillary central incisor syndrome (OMIM:147250); holoprosencephaly 3 (OMIM:142945)
- SHOC2: Noonan syndrome-like disorder with loose anagen hair 1 (OMIM:607721)
- SHOX: Leri-Weill dyschondrosteosis (OMIM:127300)
- SIAH1: Buratti-Harel syndrome (OMIM:619314)
- SIK1: developmental and epileptic encephalopathy, 30 (OMIM:616341)
- SIN3A: chromosome 15q24 deletion syndrome (OMIM:613406)
- SIX1: branchiootic syndrome 3 (OMIM:608389); branchiootorenal syndrome 1 (OMIM:113650); autosomal dominant nonsyndromic hearing loss 23 (OMIM:605192)
- SIX3: holoprosencephaly 2 (OMIM:157170)
- SIX5: branchiootorenal syndrome 2 (OMIM:610896)
- SIX6: anophthalmia/microphthalmia-esophageal atresia syndrome (OMIM:206900)
- SKI: Shprintzen-Goldberg syndrome (OMIM:182212)
- SLC12A2: Delpire-McNeill syndrome (OMIM:619083); hearing loss, autosomal dominant 78 (OMIM:619081)
- SLC12A5: epilepsy, idiopathic generalized, susceptibility to, 14 (OMIM:616685)
- SLC12A6: Charcot-Marie-Tooth disease, axonal, IIa 2II (OMIM:620068)
- SLC16A1: exercise-induced hyperinsulinism (OMIM:610021); metabolic myopathy due to lactate transporter defect (OMIM:245340); ketoacidosis due to monocarboxylate transporter-1 deficiency (OMIM:616095)
- SLC16A12: juvenile cataract-microcornea-renal glucosuria syndrome (OMIM:612018)
- SLC17A3: uric acid concentration, serum, quantitative trait locus 4 (OMIM:612671)
- SLC17A8: autosomal dominant nonsyndromic hearing loss 25 (OMIM:605583)
- SLC17A9: porokeratosis 8, disseminated superficial actinic type (OMIM:616063)
- SLC1A2: developmental and epileptic encephalopathy, 41 (OMIM:617105)
- SLC1A3: episodic ataxia type 6 (OMIM:612656)
- SLC20A2: basal ganglia calcification, idiopathic, 1 (OMIM:213600)
- SLC25A11: pheochromocytoma/paraganglioma syndrome 6 (OMIM:618464)
- SLC25A24: Fontaine progeroid syndrome (OMIM:612289)
- SLC25A4: progressive external ophthalmoplegia with mitochondrial DNA deletions, autosomal dominant 2 (OMIM:609283); mitochondrial DNA depletion syndrome 12A (cardiomyopathic type), autosomal dominant (OMIM:617184)
- SLC26A8: spermatogenic failure 3 (OMIM:606766)
- SLC2A1: childhood onset GLUT1 deficiency syndrome 2 (OMIM:612126); Stomatin-Deficient Cryohydrocytosis with Mental Retardation, Seizures, Cataracts, and Massive Hepatosplenomegaly (OMIM:608885); dystonia 9 (OMIM:601042); 2 more
- SLC2A2: type 2 diabetes mellitus (OMIM:125853)
- SLC2A9: hypouricemia, renal, 2 (OMIM:612076)
- SLC30A2: zinc deficiency, transient neonatal (OMIM:608118)
- SLC30A8: type 2 diabetes mellitus (OMIM:125853)
- SLC32A1: generalized epilepsy with febrile seizures plus, type 12 (OMIM:620755); developmental and epileptic encephalopathy 114 (OMIM:620774)
- SLC33A1: hereditary spastic paraplegia 42 (OMIM:612539)
- SLC34A1: hypophosphatemic nephrolithiasis/osteoporosis 1 (OMIM:612286)
- SLC36A2: hyperglycinuria (OMIM:138500)
- SLC37A4: congenital disorder of glycosylation, type IIw (OMIM:619525)
- SLC39A14: hyperostosis cranialis interna (OMIM:144755)
- SLC39A5: myopia 24, autosomal dominant (OMIM:615946)
- SLC3A1: cystinuria (OMIM:220100)
- SLC40A1 (solute carrier family 40 member 1): hemochromatosis type 4 (OMIM:606069)
- SLC44A4: hearing loss, autosomal dominant 72 (OMIM:617606)
- SLC4A1: autosomal dominant distal renal tubular acidosis (OMIM:179800); cryohydrocytosis (OMIM:185020); hereditary spherocytosis type 4 (OMIM:612653); 1 more
- SLC4A10: neurodevelopmental disorder with hypotonia and characteristic brain abnormalities (OMIM:620746)
- SLC4A11: corneal dystrophy, Fuchs endothelial, 4 (OMIM:613268)
- SLC4A3: short QT syndrome 7 (OMIM:620231)
- SLC52A1: ariboflavinosis (OMIM:615026)
- SLC5A2: familial renal glucosuria (OMIM:233100)
- SLC5A7: neuronopathy, distal hereditary motor, type 7A (OMIM:158580)
- SLC67A1: hereditary breast carcinoma (OMIM:114480); lung cancer (OMIM:211980)
- SLC6A1: epilepsy with myoclonic atonic seizures (OMIM:616421)
- SLC6A2: postural orthostatic tachycardia syndrome due to NET deficiency (OMIM:604715)
- SLC6A4: obsessive-compulsive disorder (OMIM:164230)
- SLC6A5: hyperekplexia 3 (OMIM:614618)
- SLC6A6: hypotaurinemic retinal degeneration and cardiomyopathy (OMIM:145350)
- SLC6A9: idiopathic scoliosis (OMIM:621428)
- SLC7A9: cystinuria (OMIM:220100)
- SLCO2A1 (solute carrier organic anion transporter family member 2A1): hypertrophic osteoarthropathy, primary, autosomal dominant (OMIM:167100)
- SLFN14: platelet-type bleeding disorder 20 (OMIM:616913)
- SLITRK1: trichotillomania (OMIM:613229); Tourette syndrome (OMIM:137580)
- SMAD2: Loeys-Dietz syndrome 6 (OMIM:619656); congenital heart defects, multiple types, 8, with or without heterotaxy (OMIM:619657)
- SMAD3: aneurysm-osteoarthritis syndrome (OMIM:613795)
- SMAD4: juvenile polyposis syndrome (OMIM:174900); Myhre syndrome (OMIM:139210); familial pancreatic carcinoma (OMIM:260350); 1 more
- SMAD6: craniosynostosis 7 (OMIM:617439); radioulnar synostosis, nonsyndromic, susceptibility to (OMIM:179300); aortic valve disease 2 (OMIM:614823)
- SMAD9: pulmonary hypertension, primary, 2 (OMIM:615342)
- SMARCA2: intellectual disability-sparse hair-brachydactyly syndrome (OMIM:601358); blepharophimosis-impaired intellectual development syndrome (OMIM:619293)
- SMARCA4: intellectual disability, autosomal dominant 16 (OMIM:614609); rhabdoid tumor predisposition syndrome 2 (OMIM:613325); (OMIM:620792)
- SMARCAD1 (SNF2 related chromatin remodeling ATPase with DExD box 1): isolated congenital adermatoglyphia (OMIM:136000); palmoplantar keratoderma-sclerodactyly syndrome (OMIM:181600); BASAN syndrome (OMIM:129200)
- SMARCB1: SMARCB1-related schwannomatosis (OMIM:162091); rhabdoid tumor predisposition syndrome 1 (OMIM:609322); intellectual disability, autosomal dominant 15 (OMIM:614608)
- SMARCC1: hydrocephalus, congenital, 5, susceptibility to (OMIM:620241)
- SMARCC2: Coffin-Siris syndrome 8 (OMIM:618362)
- SMARCD1: Coffin-Siris syndrome 11 (OMIM:618779)
- SMARCE1 (SWI/SNF related BAF chromatin remodeling complex subunit E1): familial meningioma (OMIM:607174); Coffin-Siris syndrome 5 (OMIM:616938)
- SMC3: Cornelia de Lange syndrome 3 (OMIM:610759, 20/20)
- SMCHD1: arhinia, choanal atresia, and microphthalmia (OMIM:603457)
- SNAP25: congenital myasthenic syndrome 18 (OMIM:616330)
- SNCA: Lewy body dementia (OMIM:127750); autosomal dominant Parkinson disease 4 (OMIM:605543); autosomal dominant Parkinson disease 1 (OMIM:168601)

Phenotype: Autosomal dominant inheritance
A mode of inheritance that is observed for traits related to a gene encoded on one of the autosomes (i.e., the human chromosomes 1-22) in which a trait manifests in heterozygotes. In the context of medical genetics, an autosomal dominant disorder is caused when a single copy of the mutant allele is present. Males and females are affected equally, and can both transmit the disorder with a risk of 50% for each child of inheriting the mutant allele.
Identifier: HP:0000006
Synonyms: Autosomal dominant; monoallelic_autosomal
Parent terms: is a Mendelian inheritance
